Organism: Homo sapiens
Source: DisGeNET, all sources
Class: Neoplastic Process

Score 0.1 to 0.3 (2):
- MDM2 (MDM2 proto-oncogene)
- TP53 (tumor protein p53)

Score below 0.1, mostly text-mined (160):
EWSR1, PDGFRA, CRP, VEGFA, EGFR, CD274, BRCA2, CD44, CDKN2A, HIF1A, MDM4, NTRK1, ABCB1, SSX2, SS18, AKT1, ANPEP, ATF1, BRCA1, CA9, CDK4, CTNNB1, DHCR24, ERBB2, F3,
FGFR4, FOXO1, HRAS, IGF1, KIT, KRAS, MET, MGMT, MITF, ABCC1, MSH3, MTAP, PPP2R5E, MAP2K7, PTEN, S100A1, S100B, SYT1, TNF, RASSF1, SMUG1, PARP1, AHR, ALB, ANXA5,
XIAP, AQP1, STS, ATR, AZGP1, BCL2, CASP3, CASP9, CD6, MS4A1, CD63, CD68, COL11A2, CSF2, CSPG4, HBEGF, EPAS1, EPHB4, ESRRB, FGFR1, FUS, GSK3B, IRF8, IGF1R, IGF2,
ITGB3, KDR, LAG3, LMNA, MAD2L1, MLH1, MMP1, MMP8, MMP9, MSH2, MST1, MUC4, MXI1, NME1, NRAS, SERPINE1, SERPINA5, PECAM1, PLIN1, POU5F1, PTPA, PRKDC, PTPRC, PVR, RAF1,
S100A4, SAI1, CLEC11A, CCL2, CX3CL1, SELE, SELP, SPP1, SSX1, STAT3, STK3, ADAM17, TFE3, TGFB1, THBD, TSG101, UQCRH, VEGFC, VIM, VIP, LEPQTL1, NR4A3, CAVIN2, TNFSF10, PROM1,
CLOCK, PCLAF, TACC3, CIC, TBC1D9, MAPK8IP2, FOXP1, FOXP3, KRT20, BCOR, PIWIL2, ZNF654, ANKRD36B, CREB3L2, ASPSCR1, FSD1, PPP1R2C, FSD1L, MINDY4, TCHP, CCNB3, CREB3L1, ANTXR2, CD109, PRIMA1,
VGLL3, MIR182, MIR206, MIR210, EIF2AK4, SSX2B, KLLN, LOC110806263, MXLPO, H3P10

Disease: Adult Soft Tissue Sarcoma
UMLS: C0220613
